Organism: Homo sapiens
Source: ChEA3 tissue library, cervix
Content: genes co-expressed with the factor in samples of this tissue

Co-expressed genes (300):
RP11-715F3.1 PIWIL3 RP11-101O6.2 SORCS1 H2AZP4 BTF3L4P1 HNRNPA1P49 TTC23L YPEL5P2 RP1-40G4P.1 FCF1P7 MAP2K4P1 CTD-2228K2.2 RP4-612C19.2 RCVRN SEPTIN7P1 RP11-302M6.4 AC013410.1 RP11-572M11.2 H3P26 RP11-95J11.1 RPS2P41 GTF3AP1 TPM3P1 RP11-692E14.1
TEX38 BANF1P1 RP11-624D20.1 MARK3P3 CBX3P5 COX6B1P5 AADACL3 RP11-57B24.2 RP11-667M19.5 MTND4LP9 RP11-764I5.1 RP4-581O6.1 FABP5P15 DMRTC1 COX7A2P1 NUTM2HP RP11-81B10.2 COX6CP10 AC013286.1 ZSCAN5DP ATP5MFP6 PHB1P2 MIPEPP1 RP3-348I23.3 AC016909.2
RP11-9M16.3 MYL6P2 CYCSP11 RP3-406A7.5 RP11-478C1.8 DPRXP3 RP11-356O22.4 RP11-927P21.6 CTD-2017C7.3 DUX4 MROH5 GABRB2 RP11-241J12.1 SNRPGP3 RP11-460B17.1 RP3-407E4.3 AC007312.3 MYBPH ATP6V0CP2 AC005351.1 RP11-109M19.4 TRAJ30 AIG1P1 MINDY4 AC131056.6
ANP32CP RP11-382D8.3 MRPL35P1 PHF5AP1 TBCAP2 DMRTC1B CTD-2339M3.1 CTC-830E23.1 RANP9 RAC1P7 KRT8P4 AC013410.2 EIF4HP1 ALG3P1 POGZ PIP5K1A AC079741.2 RP1-138A5.2 RLIMP2 HIPK2 RP11-95I19.2 RPS3P2 C1orf146 NUTM1 MTATP6P24
MYOCD OR5BH1P SERBP1P4 RPEL1 MORF4L1P1 NOP9 COQ10BP2 ARR3 MED1 RP11-504G3.4 IGKV1OR2-108 UBE2CP1 AC006987.4 SELENOV RPL12P44 RP4-592A1.2 HSPE1P11 AC023271.1 BX072566.1 GGT8P PRPS1P2 RP11-927P21.12 RP11-457I16.4 RP11-20I20.1 AC083862.6
WFDC12 LDHAL6FP HDAC1P2 AL365181.1 RP11-46A10.6 RP11-629O1.3 ATP5MC1P6 GTF2IP9 HSFX2 SPDYE21 FOSL1P1 DDI2 AC010132.11 FSTL4 RP5-1073F15.1 AC114812.9 CACNA2D4 HIGD1AP16 TMEM72 ZNF29P POTED EIF4BP5 MTCO3P2 ZSCAN31 COX5BP2
MFSD1P1 BNIP3P42 SHMT1P1 RP4-814D15.1 AC005033.6 CTC-493P15.2 RP11-1281K21.9 H1-1 RP11-512F24.1 RP11-63A23.2 OR52J1P RAP1AP RP11-167P22.4 ADGRG4 RP11-410C4.2 GATA1 RP11-328C8.2 OCLM ANGPTL8 COX7CP1 INSRR FBXW4P1 ST8SIA3 RP3-497J21.1 SNX18P7
RP11-662B19.1 AP000351.4 RP11-240B13.2 TMPRSS6 RP11-11N6.1 OR6W1P RP11-8L18.2 CTB-2L9.1 RP4-758J24.4 OR7E117P LA16C-431H6.6 RP11-556O9.3 HTR5BP RP11-1060J15.3 RP11-167N24.3 PLET1 FAM221B OR7E155P RP11-831F12.3 CHADL KIF25 AC002400.1 RP11-174O3.3 AMMECR1LP1 FLACC1
DADB-127H9.10 RP11-692M12.5 SH3GL1P1 TNMD RP11-548K12.12 CHCHD4P3 RP3-425C14.6 RPS20P33 RBMS1P1 NANOGP5 LRRC38 RP13-685P2.7 PRDX3P2 AC007256.5 RP11-411G7.2 KRT17P7 CTD-2583A14.10 PDE1C PTPRT RP11-309L24.6 RGP1 AC010878.3 SPDYE16 RP11-214K3.5 RP4-581F12.1
AURKC KCNIP3 NBPF2P CHIAP2 COLEC10 RP11-248E9.4 TCF20 RP5-967N21.7 SLC13A4 DNAI2 PPIAP30 RPL7P26 VDAC1P11 COX6CP13 RHBDL3 RPL7P57 RP11-82K18.2 SYT2 GABRQ ATP1B1P1 NDUFB9P1 RPL36AP48 CHODL CTD-2146O16.1 RPS15AP10
RP11-641C17.1 S100A5 CTC-432M15.3 RP11-359B20.1 ANO7 ATP6V0E1P1 CTAGE14P RP11-731C17.1 DEFB132 PHB1P15 SDR42E2 WDR82P1 HOXB9 RP11-166O4.4 AVPR2 WNK1 RP3-466I7.1 LEAP2 RP11-325E5.4 RP13-225O21.5 RPS14P4 MARK2P9 AL121578.7 RP11-325E14.5 CTD-2014N11.1
ARL5AP2 RP11-268I9.1 SPTLC3 DHDDS RP11-391J13.1 RP11-726G23.12 KAT6A DAMA-236L13.20 RP11-12A20.11 LL0XNC01-131B10.2 RP4-612C19.1 SYCP2L RPL26P9 CYCSP52 NLRP6 HNRNPH1P1 VSIG8 CTD-2012J19.1 DNAJC19P6 CHRNA10 CCT7P1 MORF4L1P7 RP11-170N16.2 RPL12P20 RP4-809F4.1

Transcription factor: MTF1 (metal regulatory transcription factor 1)
